# membrane bending

Organism: Candidozyma auris
Source: Gene Ontology annotations
Aspect: biological process
Evidence codes: IEA electronic annotation

A membrane organization process resulting in the bending of a membrane.

Genes annotated directly (1):
- B9J08_002838: acts upstream of or within, IEA

Identifier: GO:0097753
Parent terms: is a membrane organization
